# HN

Organism: Homo sapiens
Source: Harmonizome dataset COSMIC Cell Line Gene Mutation Profiles
Set type: cell line
Association: gene-cell line associations by mutation of gene in cell line
Measurement: gene mutation by data aggregation

Oral squamous cell carcinoma cell line. (BRENDA Tissue and Enzyme Source Ontology, BTO_0004589)

Genes (500):
A4GALT, ABCA13, ABCA6, ABHD4, ACADS, ACIN1, ACKR5, ADAM32, ADCY7, ADGRA2, ADGRL4, ADRM1, AGER, AHCYL1, AHNAK, AHR, AIFM3, AJAP1, AK4, AKAP6, ANKRD20A4P, ARFGEF1, ARHGAP6, ARHGEF17, ARID2,
ARID3B, ATAD2, ATAD5, ATOSA, BAG3, BAIAP2, BCL2L1, BCORL1, BICRAL, BRWD1, CABIN1, CACNA1E, CACNA1S, CACNA2D1, CACNB4, CALB1, CALHM4, CAPN11, CARTPT, CASP8, CCDC144A, CCDC39, CCDC7, CCDC78, CCL18,
CCNK, CCNL2, CCR7, CD101, CDH15, CDHR2, CDHR3, CEACAM21, CENPN, CEP152, CEP162, CEP295, CERKL, CFAP73, CHD2, CHD6, CHRND, CHST3, CIITA, CLCN2, CLEC12A, CNTNAP1, COG7, COL22A1, COL5A3,
COL6A6, COL7A1, COLEC11, COX15, CPS1, CR1L, CREBBP, CSK, CSKMT, CSMD2, CSMD3, CSPP1, CSRNP1, CTAGE1, CTSD, CWF19L2, CYFIP1, CYFIP2, CYP20A1, CYP2C18, CYP2C19, CYP2U1, DCHS2, DCP1A, DDR1,
DDX46, DHCR7, DKKL1, DMRTA2, DMRTC2, DNAH10, DNAH2, DNAH6, DNAH8, DNAJB4, DNAJC13, DNAJC28, DNMBP, DRC7, DSCAM, DSCAML1, DYNC1H1, DYRK4, EEA1, EFCAB8, EFHB, EFHC2, EGFLAM, EGLN2, EHBP1L1,
EIF3E, EIF4A1, ELAVL3, ELF3, ELMO3, ENDOU, ENOX1, EP300, EPHA3, EPPK1, ERCC3, ERO1B, EYA2, FAM135B, FAM13A, FAM153B, FAM53B, FANCG, FAP, FAT4, FBN2, FBXO11, FBXO30, FBXW12, FER1L5,
FGFR1, FKBP5, FLG, FLNB, FLRT2, FMN2, FOXN1, FOXO6, FRG2C, FUT6, FXYD3, FZR1, GAD2, GALM, GARIN1B, GBGT1, GCA, GCG, GDPD5, GFM1, GFRAL, GGT1, GIN1, GLDN, GLUD2,
GMPR2, GNG13, GPAM, GSAP, GSE1, GSTM5, GTPBP3, GYS2, H1-4, HAUS1, HCFC1, HECTD3, HEXIM1, HIF1A, HIF3A, HLA-DOA, HLA-DQB1, HMMR, HNF4A, HNRNPL, HOOK2, HRCT1, HRNR, HSF1, HSPA2,
ICAM5, IFT56, IGFN1, IGSF3, IL17RA, ILDR2, INO80B, IPO11, ISLR, ITGAM, ITIH5, ITPKA, ITPKB, ITPR3, JMJD1C, JMJD8, KAT2A, KATNIP, KAZN, KBTBD2, KCND2, KCNH8, KCNK1, KCNMA1, KCTD8,
KIAA2013, KIDINS220, KIF14, KIF17, KIF21B, KIF26A, KIF27, KIR3DL2, KLHDC1, KLHL25, KLK10, KLK13, KMT2C, KPNA1, KPNA5, KRT33A, LALBA, LAMA5, LAMB3, LAMB4, LCMT1, LMAN1L, LMF2, LPA, LRATD1,
LRIT1, LRP4, LRRC14B, LRRC55, LRRFIP2, LUZP4, MACF1, MACROD2, MAN1A2, MAP2K7, MAPK6, MAST1, MAVS, MBD5, MCM5, MDN1, MED15, MEGF8, MFSD2A, MGAM, MIEF2, MLIP, MPHOSPH9, MRPL32, MTMR2,
MUC12, MUC19, MUC20, MUC21, MUC4, MUC5AC, MUC5B, MYH13, MYH7B, MYO10, MYO15A, MYO18B, MYO6, NAALADL2, NALCN, NCKAP1L, NCKAP5, NCKIPSD, NCOA7, NDST2, NEU2, NF1, NHERF1, NLRP4, NPAS2,
NPC1, NPR1, NRP1, NSD1, NTM, OBSCN, OBSL1, OPLAH, OR10H2, OR13J1, OR1B1, OR1S2, OR2AG2, OR2T33, OR4A15, OR51G2, OR5AU1, OS9, PALM3, PARG, PCDHA3, PCDHA6, PCDHAC2, PCLO, PCNT,
PDCL3, PDXDC1, PER1, PFKM, PHF1, PHKB, PHYKPL, PIK3R4, PITRM1, PKD1, PKD1L1, PKD2, PKDREJ, PLB1, PLCE1, PLEKHG2, PLG, PMEL, PMPCA, PNPLA1, POLDIP3, POTEJ, PPEF2, PPFIA2, PPP1R21,
PRAM1, PREX2, PRF1, PRRC2A, PRRC2B, PRRG3, PSAP, PSG4, PSMD8, PTCD3, PTGR1, PTPRJ, RAB33A, RAB3D, RAD50, RAI1, RBKS, RCBTB2, RDH16, RECQL4, RELB, RIOX2, RIPOR3, RNF20, ROM1,
RPGRIP1, RTKN, RTL1, RTN4, RUVBL2, RYR2, SACK1B, SACK1H, SAMD9L, SAP30, SBF1, SCN10A, SCRIB, SEC16A, SELENOV, SERPINF1, SETD6, SIDT1, SIGLEC6, SKA3, SLC12A4, SLC16A5, SLC19A3, SLC22A14, SLC25A28,
SLC29A3, SLC3A1, SLC47A2, SLC49A3, SLC4A3, SMARCC1, SMARCD2, SMCHD1, SNAPC2, SNIP1, SON, SOX13, SPAST, SPECC1, SPON1, SPSB3, SQLE, SRRM2, ST6GAL1, STARD13, STAT4, STAT6, STK3, STK39, STRA6,
STRIP1, STRIP2, STXBP1, SUPT4H1, SV2A, TAAR6, TAC4, TACC1, TAPBP, TBC1D7, TCP11, TENM4, TEX10, TFAP2A, THAP4, TLN1, TMEM102, TMEM176A, TMEM229B, TMEM39A, TMEM89, TMOD4, TMPRSS7, TNS2, TOGARAM2,
TP53, TP53AIP1, TPP2, TREML2, TRO, TRPC4, TSC2, TSPAN18, TUFM, TUT7, TYW3, UBA6, UBC, UEVLD, UGT8, UQCRC2, URB1, URB2, USP25, UTY, WASH3P, WASH4P, WDFY4, WDR43, XIRP2,
XPO1, YBX1, YEATS2, ZAP70, ZC3H11A, ZC3H13, ZEB1, ZFHX3, ZFYVE28, ZKSCAN3, ZMYM1, ZNF184, ZNF19, ZNF347, ZNF641, ZNF669, ZNF687, ZNF697, ZNF724, ZNF765, ZNF772, ZNF781, ZNF782, ZNF804A, ZNF813
